GO term: UDP-glucose 4-epimerase activity
Species: Candida tropicalis MYA-3404
Database: Gene Ontology annotations
Description: Catalysis of the reaction: UDP-glucose = UDP-galactose.
Identifier: GO:0003978
Parent terms: is a racemase and epimerase activity, acting on carbohydrates and derivatives
Aspect: molecular function
Evidence codes: IEA electronic annotation

Genes annotated directly (1):
- GAL10 (bifunctional UDP-glucose 4-epimerase/aldose 1-epimerase): enables, IEA
